Term: Lewy body dementia
Species: Homo sapiens
Database: DISEASES (Jensen lab), experiments channel; confidence from 1 to 5
Description: A dementia that is characterized by the development of abnormal proteinaceous (alpha-synuclein) cytoplasmic inclusions, called Lewy bodies, throughout the brain that results in progressive decline in mental abilities that has material basis in accumulation of alpha-synuclein, SCNA, (protein). The causal mutation might be in SCNA or SCNB or some other gene(s) but the end result is always accumulation of SCNA in Lewy bodies.
Identifier: DOID:12217
Synonyms: cortical Lewy body disease; dementia with Lewy bodies; diffuse Lewy body disease; DLB; Lewy body disease; Lewy body type senile dementia
Parent terms: is a Parkinsonism; is a dementia

Genes annotated directly: confidence 2, TIGA (15):
- APOC1 (apolipoprotein C1)
- APOC2 (apolipoprotein C2)
- APOC4 (apolipoprotein C4)
- APOE (apolipoprotein E)
- ASH1L (ASH1 like histone lysine methyltransferase)
- BCAM (basal cell adhesion molecule (Lutheran blood group))
- CLPTM1 (CLPTM1 regulator of GABA type A receptor forward trafficking)
- FDPS (farnesyl diphosphate synthase)
- GPRIN3 (GPRIN family member 3)
- MMRN1 (multimerin 1)
- NECTIN2 (nectin cell adhesion molecule 2)
- RELB (RELB proto-oncogene, NF-kB subunit)
- RUSC1 (RUN and SH3 domain containing 1)
- SNCA (synuclein alpha)
- TOMM40 (translocase of outer mitochondrial membrane 40)

Genes annotated directly: confidence 1, TIGA (31):
ADAM15, CTF1, RNF40, KRTCAP2, HCN3, ENTREP3, BCL7C, SETD1A, BLMH, ZNF365, TRIM46, THBS3, SLC50A1, FBXL19, SLC6A4, ZNF629, PKLR, GBA1, MUC1, CLK2, NSRP1, EFNA3, DPM3, TMIGD1, EFNA1,
ORAI3, CYP27C1, MTX1, SCAMP3, EFNA4, BIN1
